Organism: Homo sapiens
Source: Harmonizome dataset Pathway Commons Protein-Protein Interactions
Set type: interacting protein
Association: protein-protein associations from low-throughput or high-throughput protein-protein interaction data
Measurement: association by data aggregation

Genes (18):
- CDK5 (cyclin dependent kinase 5)
- CDK5R1 (cyclin dependent kinase 5 regulatory subunit 1)
- DPYSL2 (dihydropyrimidinase like 2)
- DPYSL5 (dihydropyrimidinase like 5)
- FES (FES proto-oncogene, tyrosine kinase)
- FYN (FYN proto-oncogene, Src family tyrosine kinase)
- GSK3B (glycogen synthase kinase 3 beta)
- NRP1 (neuropilin 1)
- PLXNA1 (plexin A1)
- PLXNA2 (plexin A2)
- PLXNA3 (plexin A3)
- PLXNA4 (plexin A4)
- PTPRO (protein tyrosine phosphatase receptor type O)
- SEMA3A (semaphorin 3A)
- SH3GL1 (SH3 domain containing GRB2 like 1, endophilin A2)
- SH3GL2 (SH3 domain containing GRB2 like 2, endophilin A1)
- SH3GL3 (SH3 domain containing GRB2 like 3, endophilin A3)
- UBC (ubiquitin C)

Gene list: DPYSL4
dihydropyrimidinase-like 4.  (NCBI Entrez Gene Database, 10570)
Link: http://www.ncbi.nlm.nih.gov/gene/10570
